# Dendritic cell, Liver, Liver Cancer

Organism: Homo sapiens
Source: CellMarker 2.0
Tissue: Liver
Condition: Liver Cancer

Marker genes (1):
- CLEC9A (C-type lectin domain containing 9A): experiment (PMID 32541867)

Cell Ontology: CL:0000451
Papers: Reconstruction of cell spatial organization from single-cell RNA sequencing data based on ligand-receptor mediated self-assembly. Cell research 2020 (PMID 32541867)
